cellular response to interleukin-17
Macaca mulatta, Gene Ontology annotations

Any process that results in a change in state or activity of a cell (in terms of movement, secretion, enzyme production, gene expression, etc.) as a result of an interleukin-17 stimulus.

Identifier: GO:0097398
Synonyms: cellular response to IL-17
Parent terms: is a cellular response to cytokine stimulus; is a response to interleukin-17
Child terms with annotated genes: interleukin-17-mediated signaling pathway (16)
Aspect: biological process
Evidence codes: IEA electronic annotation

Genes annotated directly: involved in, IEA (5):
NFKB1, NXPE3, TRAF3IP2, SOCS3, CXCL10

Further genes annotated to more specific terms (15):
A0A5F8AIA5 IKBKE IL17A IL17F IL17RA IL17RB IL17RC IL17RD IL17RE IL17REL NOTCH1 TRAF2 TRAF5 TRAF6 USP25
